Gene set: Glycogen Storage Disease Type I
Species: Homo sapiens
Database: Enrichr library DisGeNET
Set type: genes associated with a disease
Resource: https://www.disgenet.org

Genes (19):
- BTD (biotinidase)
- PHKA2 (phosphorylase kinase regulatory subunit alpha 2)
- G6PC1 (glucose-6-phosphatase catalytic subunit 1)
- ABCA1 (ATP binding cassette subfamily A member 1)
- PYGL (glycogen phosphorylase L)
- APOB (apolipoprotein B)
- LPL (lipoprotein lipase)
- IGF2R (insulin like growth factor 2 receptor)
- GYPE (glycophorin E (MNS blood group))
- NR1H3 (nuclear receptor subfamily 1 group H member 3)
- HGF (hepatocyte growth factor)
- APOA4 (apolipoprotein A4)
- VWF (von Willebrand factor)
- SLC37A4 (solute carrier family 37 member 4)
- CSF3 (colony stimulating factor 3)
- G6PC3 (glucose-6-phosphatase catalytic subunit 3)
- MLXIPL (MLX interacting protein like)
- HNF1A (HNF1 homeobox A)
- LATS1 (large tumor suppressor kinase 1)
